ELP2
Homo sapiens, Harmonizome dataset Pathway Commons Protein-Protein Interactions

elongator acetyltransferase complex subunit 2.  (NCBI Entrez Gene Database, 55250)

Link: http://www.ncbi.nlm.nih.gov/gene/55250
Set type: interacting protein
Association: protein-protein associations from low-throughput or high-throughput protein-protein interaction data
Measurement: association by data aggregation

Genes (34):
- MAPK14 (mitogen-activated protein kinase 14)
- POLR2A (RNA polymerase II subunit A)
- PAAF1 (proteasomal ATPase associated factor 1)
- ELP4 (elongator acetyltransferase complex subunit 4)
- MMS19 (MMS19 cytosolic iron-sulfur assembly component)
- H4C6 (H4 clustered histone 6)
- H3C15 (H3 clustered histone 15)
- CIAO1 (cytosolic iron-sulfur assembly component 1)
- NRBP1 (nuclear receptor binding protein 1)
- ETS1 (ETS proto-oncogene 1, transcription factor)
- CTDP1 (CTD phosphatase 1)
- WRNIP1 (WRN helicase interacting protein 1)
- CD2AP (CD2 associated protein)
- H3C2 (H3 clustered histone 2)
- USP34 (ubiquitin specific peptidase 34)
- WASHC4 (WASH complex subunit 4)
- CIAO2B (cytosolic iron-sulfur assembly component 2B)
- ELP1 (elongator acetyltransferase complex subunit 1)
- PRPSAP2 (phosphoribosyl pyrophosphate synthetase associated protein 2)
- JAK1 (Janus kinase 1)
- NRF1 (nuclear respiratory factor 1)
- STAT1 (signal transducer and activator of transcription 1)
- SNRPB2 (small nuclear ribonucleoprotein polypeptide B2)
- STAT5B (signal transducer and activator of transcription 5B)
- HNF4A (hepatocyte nuclear factor 4 alpha)
- ELP5 (elongator acetyltransferase complex subunit 5)
- KIF5B (kinesin family member 5B)
- STAT3 (signal transducer and activator of transcription 3)
- ELP6 (elongator acetyltransferase complex subunit 6)
- UBC (ubiquitin C)
- CENPV (centromere protein V)
- ELP3 (elongator acetyltransferase complex subunit 3)
- JAK2 (Janus kinase 2)
- TYK2 (tyrosine kinase 2)
